Disease: Pituitary short stature
Species: Homo sapiens
Database: DisGeNET, all sources
UMLS: C2874190
Class: Disease or Syndrome

Score 0.1 to 0.3 (8):
- CSHL1 (chorionic somatomammotropin hormone like 1)
- NR5A1 (nuclear receptor subfamily 5 group A member 1)
- GHRH (growth hormone releasing hormone)
- GNRH1 (gonadotropin releasing hormone 1)
- GNRHR (gonadotropin releasing hormone receptor)
- KISS1 (KiSS-1 metastasis suppressor)
- TACR3 (tachykinin receptor 3)
- KISS1R (KISS1 receptor)
